# 17183690-Table1

Organism: Homo sapiens
Source: Harmonizome dataset GeneSigDB Published Gene Signatures
Set type: PubMedID
Association: gene-PubMedID associations by PubMedID of publication reporting gene signature
Measurement: association by data aggregation

Genes (18):
DPP4 CD63 CD9 F3 ITGA5 VCAM1 KIT CD151 CD44 CD24 TNFRSF1A ITGAV PDGFRA PLAUR ITGA3 ENPP1 TEK ABHD5

Study: PMID:17183690
Link: http://genesigdb.org/genesigdb/signaturedetail.jsp?signatureId=17183690-Table1
